Gene group: BCL2 family (BCL2)
Species: Homo sapiens
Database: HGNC gene groups
Description: Apoptosis regulator Bcl-2 is a family of evolutionarily related proteins. These proteins govern mitochondrial outer membrane permeabilization (MOMP) and can be either pro- apoptotic ( Bax, BAD, Bak and Bok among others) or anti-apoptotic (including Bcl-2 proper, Bcl-xL, and Bcl-w, among an assortment of others). There are a total of 25 genes in the Bcl-2 family known to date.
Identifier: HGNC group 1057
Child terms with annotated genes: BCL2 homology region 3 (BH3) only (11)

Members (14):
BAK1, BAX, BCL2, BCL2A1, BCL2L1, BCL2L10, BCL2L12, BCL2L13, BCL2L14, BCL2L15, BCL2L2, BNIP2, BOK, MCL1

Further genes annotated to more specific terms (11):
BAD BBC3 BCL2L11 BID BIK BMF BNIP1 BNIP3 HRK PMAIP1 RTL10
